LIMS2 (Homo sapiens): relations recorded in curated interaction databases

LIMS2 interacts with APP (BioGRID) [PMID 21832049]; CALCOCO2 (IntAct/BioGRID) [PMID 25416956]; GOLGA2 (IntAct/BioGRID) [PMID 25416956]; HIPK3 (IntAct/BioGRID/HPRD) [PMID 15231748]; HOXA1 (IntAct/BioGRID) [PMID 21653829]; HRH1 (IntAct/BioGRID) [PMID 28298427]; ILK (IntAct/BioGRID) [PMID 12167643, 23455922, 32707033, 36736316]; KRT40 (IntAct/BioGRID) [PMID 25416956]; KRTAP10-3 (BioGRID) [PMID 25416956]; KRTAP10-5 (IntAct/BioGRID) [PMID 25416956]; KRTAP10-7 (IntAct/BioGRID) [PMID 25416956]; LMNA (BioGRID) [PMID 24623722]; LRRK2 (IntAct) [PMID 24947832]; MDFI (IntAct/BioGRID) [PMID 25416956]; MTUS2 (IntAct/BioGRID) [PMID 25416956]; NOTCH2NLA (IntAct/BioGRID) [PMID 25416956]; PARVA (BioGRID) [PMID 33961781]; RCHY1 (IntAct/BioGRID) [PMID 25416956]; RSU1 (BioGRID) [PMID 33961781]; SPRED1 (IntAct) [PMID 32814053]; TRIM55 (IntAct/BioGRID) [PMID 31391242]; TRIM63 (IntAct/BioGRID) [PMID 31391242].
LIMS2 is in a complex with ILK (CORUM) [PMID 20717960]; PARVA (CORUM) [PMID 20717960].